PGBD5
Homo sapiens, Harmonizome dataset Pathway Commons Protein-Protein Interactions

piggyBac transposable element derived 5. The piggyBac family of proteins, found in diverse animals, are transposases related to the transposase of the canonical piggyBac transposon from the moth, Trichoplusia ni. This family also includes genes in several genomes, including human, that appear to have been derived from the piggyBac transposons. This gene belongs to the subfamily of piggyBac transposable element derived (PGBD) genes. The PGBD proteins appear to be novel, with no obvious relationship to other transposases, or other known protein families. [provided by RefSeq, May 2010] (NCBI Entrez Gene Database, 79605)

Link: http://www.ncbi.nlm.nih.gov/gene/79605
Set type: interacting protein
Association: protein-protein associations from low-throughput or high-throughput protein-protein interaction data
Measurement: association by data aggregation

Genes (1):
UBD
